Structure: rete testis
Species: Mus musculus
Database: Alliance of Genome Resources curated wild-type expression
Identifier: EMAPA:18332
Parent terms: part of testis
Aspect: anatomical structure

Genes expressed here (27):
- Htra1 (HtrA serine peptidase 1): (TS21, RNA in situ)
- Sox17 (SRY (sex determining region Y)-box 17): (TS27, immunohistochemistry) PMID:39726108; (TS28, immunohistochemistry) PMID:39726108
- Cpb2 (carboxypeptidase B2): (TS21, RNA in situ)
- Amh (anti-Mullerian hormone): (TS23, immunohistochemistry) PMID:37787412; (TS21, immunohistochemistry) PMID:37787412
- Tagln (transgelin): (TS21, RNA in situ)
- Wt1 (WT1 transcription factor): (TS22, immunohistochemistry) PMID:32852840; (TS24, immunohistochemistry) PMID:32852840
- Nr5a1 (nuclear receptor subfamily 5, group A, member 1): (TS23, immunohistochemistry) PMID:32020708
- Cep164 (centrosomal protein 164): (TS28, knock-in reporter) PMID:31990917
- Cdh1 (cadherin 1): (TS22, immunohistochemistry) PMID:32852840; (TS21, immunohistochemistry) PMID:32852840
- Ar (androgen receptor): (TS26, immunohistochemistry) PMID:37335379; (TS23, immunohistochemistry) PMID:37335379
- Sox9 (SRY (sex determining region Y)-box 9): (TS21, RNA in situ) PMID:39629665; (TS24, immunohistochemistry) PMID:32852840; 3 more
- Itgb8 (integrin beta 8): (TS21, RNA in situ)
- Lhx1 (LIM homeobox protein 1): (TS23, RNA in situ)
- Cdh4 (cadherin 4): (TS23, RNA in situ)
- Pax8 (paired box 8): (TS22, immunohistochemistry) PMID:32852840; (TS24, immunohistochemistry) PMID:32852840; 2 more
- Exoc3l2 (exocyst complex component 3-like 2): (TS24, RNA in situ)
- Tspyl2 (TSPY-like 2): (TS23, immunohistochemistry) PMID:12619135
- Notch3 (notch 3): (TS21, RNA in situ) PMID:18801836
- Fgf15 (fibroblast growth factor 15): (TS23, RNA in situ)
- Hoxa3 (homeobox A3): (TS24, RNA in situ)
- Egr1 (early growth response 1): (TS21, RNA in situ)
- Dmrt1 (doublesex and mab-3 related transcription factor 1): (TS22, immunohistochemistry) PMID:32852840; (TS24, immunohistochemistry) PMID:32852840
- Pou5f1 (POU domain, class 5, transcription factor 1): (TS23, RNA in situ) PMID:19334288; (TS22, RNA in situ) PMID:19334288
- Ltbp1 (latent transforming growth factor beta binding protein 1): (TS23, RNA in situ)
- Ncam1 (neural cell adhesion molecule 1): (TS26, immunohistochemistry) PMID:8792212
- Tgfbi (transforming growth factor, beta induced): (TS25, RNA in situ) PMID:12963107
- Lfng (LFNG O-fucosylpeptide 3-beta-N-acetylglucosaminyltransferase): (TS21, RNA in situ) PMID:18801836
